histone H3K4 demethylase activity (GO:0032453)
Homo sapiens, miEAA, GO Annotations indirect mature

microRNAs (78):
hsa-let-7i-5p hsa-miR-1229-3p hsa-miR-124-3p hsa-miR-1261 hsa-miR-132-3p hsa-miR-137-3p hsa-miR-138-5p hsa-miR-155-5p hsa-miR-16-5p hsa-miR-183-3p hsa-miR-1911-3p hsa-miR-194-5p hsa-miR-212-3p hsa-miR-216b-3p hsa-miR-23b-3p hsa-miR-26a-5p hsa-miR-26b-5p hsa-miR-296-3p hsa-miR-29a-3p hsa-miR-29c-3p hsa-miR-3154 hsa-miR-3179 hsa-miR-3185 hsa-miR-3202 hsa-miR-320a-3p
hsa-miR-324-3p hsa-miR-329-3p hsa-miR-335-5p hsa-miR-3681-5p hsa-miR-376b-5p hsa-miR-376c-5p hsa-miR-378a-3p hsa-miR-3925-3p hsa-miR-424-5p hsa-miR-425-3p hsa-miR-4271 hsa-miR-4434 hsa-miR-4452 hsa-miR-4496 hsa-miR-4516 hsa-miR-4725-3p hsa-miR-4747-5p hsa-miR-4760-3p hsa-miR-4796-3p hsa-miR-4796-5p hsa-miR-484 hsa-miR-495-3p hsa-miR-500a-5p hsa-miR-515-5p hsa-miR-5196-5p
hsa-miR-519e-5p hsa-miR-548az-5p hsa-miR-548t-5p hsa-miR-5688 hsa-miR-5703 hsa-miR-603 hsa-miR-605-5p hsa-miR-6124 hsa-miR-629-3p hsa-miR-651-3p hsa-miR-6516-3p hsa-miR-6732-5p hsa-miR-6753-5p hsa-miR-6760-5p hsa-miR-6770-5p hsa-miR-6780b-5p hsa-miR-6783-5p hsa-miR-6798-5p hsa-miR-6835-5p hsa-miR-6849-5p hsa-miR-6873-5p hsa-miR-6878-5p hsa-miR-7-5p hsa-miR-708-5p hsa-miR-7515
hsa-miR-766-3p hsa-miR-8485 hsa-miR-92a-3p
